Rad51C-XRCC3 complex
Sus scrofa, Gene Ontology annotations

A DNA recombinase mediator complex that contains the Rad51 paralogs RAD51C and XRCC3, or orthologs thereof.

Identifier: GO:0033065
Synonyms: CX3 complex; Rad55-Rad57 complex
Parent terms: is a DNA recombinase mediator complex; is a nuclear protein-containing complex
Aspect: cellular component
Evidence codes: IBA biological aspect of ancestor; IEA electronic annotation

Genes annotated directly (2):
- RAD51C (RAD51 paralog C): part of, IBA; IEA
- XRCC3 (X-ray repair cross complementing 3): part of, IBA; IEA
